Gene list: RAB5A
Species: Homo sapiens
Database: Harmonizome dataset MSigDB Cancer Gene Co-expression Modules
Description: RAB5A, member RAS oncogene family.  (NCBI Entrez Gene Database, 5868)
Link: http://www.broadinstitute.org/gsea/msigdb/cards/MORF_RAB5A
Set type: co-expressed gene
Association: gene-gene associations by co-expression of genes across collections of microarray samples
Measurement: gene expression by microarray or RNA-seq

Genes (97):
ZNF410, CLN3, UBE4A, TPM4, TM9SF1, TAPBP, TMED2, HARS2, EBAG9, RPL36AL, PPP1R7, FUBP1, MBD4, TUG1, RAE1, MYL12A, RAB1A, STX16, SEC13, NPTN, ATP6V1E1, EFR3A, TOP1P2, RPP38, CFDP1,
PSMD7, SLC25A1, SUMO1, ENSA, GRINA, UBXN4, PEX11B, OGFR, ADAR, VPS72, NBN, CNIH1, COX5A, CD47, PPP6C, ATP5MF, RNF6, SKP1, UBA1, COX4I1, EIF5, ATP6V1H, WBP2, TMBIM6, SYPL1,
TMED10, SMG7, VTI1B, GMFB, PSMB4, MAD2L1BP, BUD31, UBR5, PSMC1, MYL12B, DPM1, COIL, DNPEP, HSBP1, EIF2B2, RAD23B, DDB2, PICALM, GPR107, ATOX1, CHMP2B, ELOB, IST1, PSMC6, BCAP31,
PSMC2, RER1, SDHC, YWHAB, RAC1, ARF5, RAB9A, MORF4L2, COX7A2L, ATP6AP2, COPB2, BAG5, ISCU, RNF114, SRP19, RAB5A, MAPK3, ATP6V0D1, PSMA3, PDCD6, ARF3, DUSP11
